Gene group: M79 metalloendopeptidases (M79P)
Species: Drosophila melanogaster
Database: FlyBase gene groups
Identifier: FBgg0001421
Parent terms: subgroup of Metallopeptidases (MPEPT)

Members (1):
- Sras (severas)
